microRNA set: positive regulation of actin filament depolymerization (GO:0030836)
Species: Homo sapiens
Database: miEAA, GO Annotations indirect mature

microRNAs (184):
hsa-let-7a-5p, hsa-miR-1-3p, hsa-miR-100-3p, hsa-miR-106a-5p, hsa-miR-106b-5p, hsa-miR-122-5p, hsa-miR-1224-3p, hsa-miR-1250-3p, hsa-miR-125a-3p, hsa-miR-1266-3p, hsa-miR-1277-5p, hsa-miR-1294, hsa-miR-1295b-5p, hsa-miR-1304-3p, hsa-miR-130a-3p, hsa-miR-130b-3p, hsa-miR-144-3p, hsa-miR-1468-3p, hsa-miR-150-5p, hsa-miR-153-5p, hsa-miR-155-5p, hsa-miR-16-5p, hsa-miR-17-5p, hsa-miR-1827, hsa-miR-183-3p,
hsa-miR-186-3p, hsa-miR-1909-3p, hsa-miR-190a-3p, hsa-miR-1912-3p, hsa-miR-192-5p, hsa-miR-19a-3p, hsa-miR-19b-3p, hsa-miR-200c-3p, hsa-miR-205-3p, hsa-miR-2054, hsa-miR-20a-5p, hsa-miR-20b-5p, hsa-miR-21-5p, hsa-miR-212-5p, hsa-miR-215-5p, hsa-miR-216a-5p, hsa-miR-218-5p, hsa-miR-223-5p, hsa-miR-224-3p, hsa-miR-25-3p, hsa-miR-297, hsa-miR-301a-3p, hsa-miR-301b-3p, hsa-miR-302a-3p, hsa-miR-302b-3p,
hsa-miR-302c-3p, hsa-miR-302d-3p, hsa-miR-302e, hsa-miR-30c-5p, hsa-miR-3121-3p, hsa-miR-3135b, hsa-miR-3151-3p, hsa-miR-3180-5p, hsa-miR-3185, hsa-miR-3192-3p, hsa-miR-324-5p, hsa-miR-329-3p, hsa-miR-331-3p, hsa-miR-3613-3p, hsa-miR-362-3p, hsa-miR-3652, hsa-miR-3666, hsa-miR-367-5p, hsa-miR-3714, hsa-miR-372-3p, hsa-miR-373-3p, hsa-miR-375-3p, hsa-miR-3923, hsa-miR-3941, hsa-miR-410-3p,
hsa-miR-4270, hsa-miR-4295, hsa-miR-4297, hsa-miR-4423-5p, hsa-miR-4430, hsa-miR-4441, hsa-miR-4452, hsa-miR-4480, hsa-miR-4495, hsa-miR-454-3p, hsa-miR-4633-5p, hsa-miR-4645-3p, hsa-miR-4659a-3p, hsa-miR-4659b-3p, hsa-miR-466, hsa-miR-4662a-5p, hsa-miR-4672, hsa-miR-4695-3p, hsa-miR-4698, hsa-miR-4709-3p, hsa-miR-4710, hsa-miR-4714-3p, hsa-miR-4722-5p, hsa-miR-4731-5p, hsa-miR-4736,
hsa-miR-4757-5p, hsa-miR-4762-3p, hsa-miR-4763-5p, hsa-miR-4768-5p, hsa-miR-4772-3p, hsa-miR-483-3p, hsa-miR-496, hsa-miR-5011-5p, hsa-miR-504-3p, hsa-miR-5089-5p, hsa-miR-511-3p, hsa-miR-512-3p, hsa-miR-519a-3p, hsa-miR-519b-3p, hsa-miR-519c-3p, hsa-miR-519d-3p, hsa-miR-520a-3p, hsa-miR-520a-5p, hsa-miR-520b-3p, hsa-miR-520c-3p, hsa-miR-520d-3p, hsa-miR-520e-3p, hsa-miR-520g-3p, hsa-miR-520h, hsa-miR-522-3p,
hsa-miR-525-5p, hsa-miR-526b-3p, hsa-miR-548aj-5p, hsa-miR-548aw, hsa-miR-548az-3p, hsa-miR-548c-3p, hsa-miR-548f-5p, hsa-miR-548g-5p, hsa-miR-548x-5p, hsa-miR-5580-3p, hsa-miR-5581-5p, hsa-miR-5589-5p, hsa-miR-567, hsa-miR-5692a, hsa-miR-5696, hsa-miR-579-3p, hsa-miR-603, hsa-miR-6132, hsa-miR-6134, hsa-miR-619-5p, hsa-miR-640, hsa-miR-6501-5p, hsa-miR-6506-5p, hsa-miR-6511b-5p, hsa-miR-6514-3p,
hsa-miR-660-3p, hsa-miR-664b-3p, hsa-miR-6722-3p, hsa-miR-6736-3p, hsa-miR-6744-3p, hsa-miR-6747-3p, hsa-miR-6754-5p, hsa-miR-6778-3p, hsa-miR-6787-3p, hsa-miR-6790-3p, hsa-miR-6808-5p, hsa-miR-6811-5p, hsa-miR-6813-3p, hsa-miR-6821-3p, hsa-miR-6833-3p, hsa-miR-6836-5p, hsa-miR-6867-5p, hsa-miR-6873-3p, hsa-miR-6875-3p, hsa-miR-6878-3p, hsa-miR-6880-5p, hsa-miR-6890-3p, hsa-miR-6893-5p, hsa-miR-6894-3p, hsa-miR-7109-3p,
hsa-miR-7158-5p, hsa-miR-744-3p, hsa-miR-7854-3p, hsa-miR-8077, hsa-miR-8485, hsa-miR-93-5p, hsa-miR-940, hsa-miR-942-5p, hsa-miR-95-5p
